Organism: Homo sapiens
Source: Enrichr library Rare Diseases GeneRIF ARCHS4 Predictions
Set type: genes associated with a disease
Resource: https://www.ncbi.nlm.nih.gov/gene/about-generif

Genes (200):
NDFIP1, SLC12A5, BCL2L2, DLG4, CPLX1, RUNDC3A, CHN1, CLIP2, KIAA0513, SEPTIN5, CLIP3, FBXO41, SMIM10L2A, CPLX2, PCDHGC5, VAMP2, TEF, ATP13A2, ADAM11, PRKAR1B, ABCA2, THRA, NCDN, PPP3R1, CTIF,
ATP2B2, SNAP91, FAM168A, CCK, SYP, TMEM235, OLFM2, KCNJ4, ABR, VSNL1, CABP1, MAPK8IP2, LMTK3, TMEM151B, PNMA8B, STX1B, SEPTIN4, CACNG7, DNM1, CLSTN3, MAPK8IP1, TOLLIP, SPTBN4, HPCAL4, NDRG2,
FAM163B, RP5-1187M17.10, RPH3A, YWHAG, TMEM151A, CALM3, DDN, PIP5K1C, PLEKHB1, IGSF8, DLGAP3, ADORA1, MAP1A, PLEKHM2, PSD, LGI3, SLC25A23, PSD2, NPTXR, QDPR, UNC13A, RAP1GAP, SNCB, KCNA2, AK5,
KCNS1, PHF24, DNAJC6, SERPINI1, PPP2R2C, PPFIA3, ARHGEF4, FAM131B, RAB6B, KCNC1, ATP2B3, SV2A, RIMS3, SLC22A17, PACSIN1, MBP, IQSEC3, GDI1, CPNE6, PDZD4, DIRAS2, SPTAN1, SYNGR1, SCN2B, KCNJ9,
SNAP25, AC255361.1, IDS, CAMKK2, DNAJB2, ADGRB2, GRIN1, DIRAS1, PAQR6, MTURN, NRGN, SMIM10L2B, AGAP2, GNAO1, CAMK2B, KCNJ10, CAMK2A, NGEF, PHYHIP, UNC5A, IQSEC2, KLC2, KCNT1, FBXL16, SLC8A2,
PNMA3, NAPB, PEX5L, GABRD, MTSS2, CALM1, AGAP3, TPPP, ADGRL1, KIF5A, GABBR1, BRSK1, GAS7, KIF1A, TMOD2, CHRM1, HPCA, RAB3A, SCAMP5, ARHGEF25, NYAP1, ANKRD24, KCNQ2, NDRG4, SLC1A2,
SLC6A17, GALNT17, PITPNM3, MAPRE3, MAP3K10, SLC17A7, APLP1, ASPNAT, HCN2, OLFM1, DOCK3, SLC6A7, GNB1, CAMK2N1, FAIM2, B3GAT1, ATP1A3, SULT4A1, JPH3, PTGDS, CA11, SYN2, STX1A, SYN1, GPRC5B,
KIF3C, NRXN2, PDE2A, KCNH3, SRCIN1, SYT1, EPB41L1, MGAT5B, CADM3, TMEM59L, TUBB4A, CHD5, CEND1, LYNX1, BSN, STXBP1, SYNGR3, NCS1, SV2B, SEPTIN3, KCNIP3, CASKIN1, CNTNAP1, YWHAH, SNPH

Gene set: Lesch Nyhan syndrome
